PAN complex
Danio rerio, Gene Ontology annotations

A complex that possesses poly(A)-specific ribonuclease activity; catalyzes the message-specific shortening of mRNA poly(A) tails. Contains at least two subunits, known as Pan2p and Pan3p in Saccharomyces.

Identifier: GO:0031251
Synonyms: poly(A) nuclease complex
Parent terms: is a exoribonuclease complex; part of cytoplasm
Aspect: cellular component
Evidence codes: IBA biological aspect of ancestor; IEA electronic annotation

Genes annotated directly (2):
- pan2 (poly(A) specific ribonuclease subunit PAN2): part of, IEA; IBA
- pan3 (poly(A) specific ribonuclease subunit PAN3): part of, IEA; IBA
